Cell type: Dendritic cells, Intestine
Species: Homo sapiens
Database: singleCellBase
Subtypes: PDCs; DCs
Papers: Spatiotemporal analysis of Human intestinal development at single-cell resolution
Tissue: Intestine

Markers, PMID 33406409 (6):
ETV6, FLT3, IL3RA, LILRA4, PTCRA, PTPRC

Markers, PMID 33406409 (6):
ETV6, FLT3, CD207, PTPRC, BATF3, CD1D
